Organism: Homo sapiens
Source: miEAA, NPInter precursor

microRNAs (3):
hsa-mir-1260b, hsa-mir-150, hsa-mir-30c-1

microRNA set: SLC39A8
